# CC2D1B

Organism: Homo sapiens
Source: miEAA, NPInter mature

microRNAs (34):
- hsa-miR-1231
- hsa-miR-624-3p
- hsa-miR-222-3p
- hsa-miR-665
- hsa-miR-135b-3p
- hsa-miR-34a-3p
- hsa-miR-107
- hsa-miR-34b-3p
- hsa-miR-34c-3p
- hsa-miR-3177-3p
- hsa-miR-3129-5p
- hsa-miR-130a-3p
- hsa-miR-636
- hsa-miR-3666
- hsa-miR-199b-3p
- hsa-miR-506-3p
- hsa-miR-3184-5p
- hsa-miR-449c-3p
- hsa-miR-130b-3p
- hsa-miR-124-3p
- hsa-miR-3125
- hsa-miR-423-3p
- hsa-miR-1225-3p
- hsa-miR-301a-3p
- hsa-miR-9-3p
- hsa-miR-199a-3p
- hsa-miR-454-3p
- hsa-miR-4295
- hsa-miR-301b-3p
- hsa-miR-646
- hsa-miR-145-3p
- hsa-miR-106a-3p
- hsa-miR-574-3p
- hsa-miR-103a-2-5p
